GO term: metabolite repair
Species: Schizosaccharomyces pombe
Database: Gene Ontology annotations
Description: A cellular process that, through single- or multi-step enzymatic reactions, repairs useless or toxic endogenous compounds, formed as by-products of primary metabolism, by converting them into useful metabolites.
Identifier: GO:0110051
Parent terms: is a metabolic process
Child terms with annotated genes: toxic metabolite repair (3)
Aspect: biological process
Evidence codes: IBA biological aspect of ancestor; TAS traceable author statement

Genes annotated directly (2):
- nnr2 (NADHX dehydratase Nnr2): involved in, IBA
- oaa1 (acylpyruvase Oaa1): involved in, TAS PMID:38287013

Further genes annotated to more specific terms (3):
- mxr1 (peptide methionine sulfoxide reductase)
- trx1 (thioredoxin Trx1)
- mxr2 (peptide-methionine (R)-S-oxide reductase Mxr2)
